# Lymphoma, Large-Cell, Diffuse

Organism: Homo sapiens
Source: Harmonizome dataset HuGE Navigator Gene-Phenotype Associations
Set type: phenotype
Association: gene-phenotype associations by automated GWAS curation
Measurement: genetic association by text-mining

Genes (12):
ABCG2 BCL6 FCGR2A FCGR3A GHRL HLA-DQB1 HLA-DRB1 IL10 MTHFR MTR NPY XRCC1
